Organism: Rattus norvegicus
Source: Gene Ontology annotations
Aspect: biological process
Evidence codes: IEA electronic annotation; ISO sequence orthology

Genes annotated directly (2):
- Kcnn4 (potassium calcium-activated channel subfamily N member 4): involved in, ISO
- Clcn2 (chloride voltage-gated channel 2): involved in, IEA; ISO

GO term: stabilization of membrane potential
The accomplishment of a non-fluctuating membrane potential, the electric potential existing across any membrane arising from charges in the membrane itself and from the charges present in the media on either side of the membrane.
Identifier: GO:0030322
Parent terms: is a regulation of membrane potential
